Organism: Mus musculus
Source: MSigDB 2026.2.Mm, GO biological process

Members (18):
Abcg2, Abcg3, Carmil1, G6pc1, Gckr, Hfe, Pnp, Prps1, Prps1l3, Slc16a9, Slc17a1, Slc17a3, Slc22a12, Slc2a9, Spp1, Uox, Urad, Urah

Set: GOBP_URATE_METABOLIC_PROCESS
urate metabolic process
Exact source: GO:0046415
